# GO0003215 cardiac right ventricle morphogenesis

Organism: Mus musculus
Source: miEAA, miRWalk GO mature

microRNAs (9):
- mmu-miR-122-5p
- mmu-miR-124-3p
- mmu-miR-16-5p
- mmu-miR-181a-5p
- mmu-miR-1a-3p
- mmu-miR-30e-5p
- mmu-miR-340-5p
- mmu-miR-34b-5p
- mmu-miR-362-5p
